Organism: Homo sapiens
Source: Harmonizome dataset Pathway Commons Protein-Protein Interactions
Set type: interacting protein
Association: protein-protein associations from low-throughput or high-throughput protein-protein interaction data
Measurement: association by data aggregation

Genes (30):
AKT1 BAG6 CDC42 EFNA2 ERBB3 FYN LCK PRKCD RAC1 RAC2 RAC3 RACGAP1 RHOA RHOB RHOBTB1 RHOBTB2 RHOC RHOD RHOF RHOG RHOH RHOJ RHOQ RHOT1 RHOT2
RHOU RHOV SRC SUMO2 TGFBR1

Gene set: CHN2
chimerin 2. This gene encodes a guanosine triphosphate (GTP)-metabolizing protein that contains a phorbol-ester/diacylglycerol (DAG)-type zinc finger, a Rho-GAP domain, and an SH2 domain. The encoded protein translocates from the cytosol to the Golgi apparatus membrane upon binding by diacylglycerol (DAG). Activity of this protein is important in cell proliferation and migration, and expression changes in this gene have been detected in cancers. A mutation in this gene has also been associated with schizophrenia in men. Alternative transcript splicing and the use of alternative promoters results in multiple transcript variants. [provided by RefSeq, May 2014] (NCBI Entrez Gene Database, 1124)
Link: http://www.ncbi.nlm.nih.gov/gene/1124
